Organism: Homo sapiens
Source: ChEA3 tissue library, endocrine glands
Content: genes co-expressed with the factor in samples of this tissue

Co-expressed genes (300):
ZNF878, NUP58, RLF, MTND4P32, NEU1, MTND5P26, PPP1R15A, TAF9, HMGB1P14, CTD-2540L5.9, LCORL, ZBTB11, KPNA4, ELL, ARL5B, ZNF473, WDR49, NUFIP2, RASAL2, ADAM20, SOCS4, GEM, RP11-18B3.2, MARK2P8, RBM15,
M6PR, ODC1, CHD1, TMEM38B, RBM24, USP36, RAB8B, CELF1, ZNF670, RP4-814D15.1, KYAT1, CBL, RP11-393I2.2, LAMP2, GPR3, CBX5P1, ZFYVE1, B3GNT5, RNF114, ADNP2, ZNF317, ALKBH1, MAGEA2, ZNF695, ADCY10,
RPL21P121, ZNF441, DYRK3, CCNT1, MXD1, ZNF887P, LSMEM1, HIF1A, RELT, SHOX2, RP11-767N6.2, RPL7AP65, RALGAPA1P1, CTBP2P8, PI4K2A, ILRUN, SLC7A5P2, POLR3D, RCOR1, PPM1AP1, KLHL11, C4orf46, COX6A1P2, GLA, NUP153,
ATG14, ZSCAN20, SRFBP1, LIN54, ADAM21, YES1, PVR, SEC61A2, NCR3LG1, ZNF654, ATAD2, NEMP1, MEX3B, GAPVD1, RP11-392O18.2, MAGEA2B, ZNF367, PLEKHF2, RBM27, PLD6, CDK2, PUM1, TET3, SLC19A2, TEX10,
MAGEA3, YWHAG, MFAP3, SIRT1, AMD1, MAP3K19, MTATP6P19, RRAGD, GAS2L3, KLHL26, MIPEPP1, ZBTB34, SGPP1, ETF1, IFRD1, AC002075.3, SLC3A2, RP11-575G13.2, MTCYBP32, OCLM, MYSM1, ULBP3, PAQR3, TUFT1, ZNF433,
HASPIN, RRN3, TRMT61A, E2F1, HACD2, CTD-2410N18.5, RBL1, EAF1, CHRM4, AC004980.10, SCML1, PNP, TRPM7, CTD-2561J22.2, NFIL3, PPM1D, TFAP2E, OVGP1, MCM7, RP11-235P11.1, EIF5A2, THAP12P3, ZNF281, GNL2, RP11-14I17.1,
MAGEC2, GNG12, RPRD1B, SRP72P2, DOHH, KLHL15, FERMT2, PPT1, ZSWIM6, FANCB, DDX6, DLX2, TAF5, PPP2R2A, TLCD3A, SMCR8, MIMS1, OSTM1, RP11-1070B7.3, MEX3C, WNT16, GPC5, RAD17P2, CSAG1, NFKBIB,
ARL8B, SLC35A2, TCF24, OR2L1P, RP11-529H22.1, ZNF207, TOR1B, MAFG, HEXB, MAGEA12, ZNF300, AC009022.1, DNTTIP2, GAD2, UBR4, TNFSF9, FOXD1, VGF, PTGS2, ELK1, LYPD1, MTPN, CTD-2114J12.1, RPL12P24, PEA15,
CABLES2, TFRC, SNAPC1, ZNF844, DTL, XRCC3, ATP6V0D1, PLAGL2, FBXO33, CLCF1, GPNMB, ARHGAP5, EZH2, FOXN2, ZFYVE26, MKLN1, RP11-737O24.3, CFHR3, RPL23AP30, ZNF322P1, AKAP17BP, ADM, TMPRSS15, FUBP1, DMRTA1,
LRTM3, KIF24, C9orf153, AOC2, RP11-1070B7.2, ZNF625-ZNF20, TRPC4, CDC25A, VCPKMT, RP11-753G20.2, PAICSP1, SLC7A5P1, HDGFL1, AGFG1, ONECUT2, TOP3A, ATP6V1B2, WDR47, RBM48P1, ARL13B, SCYL2, GCNT7, RP11-272L13.4, FTH1P15, VMA21,
DIAPH3, DNA2, MIA, MTCO2P19, SAR1A, SDCBP, NPAT, ZNF324, TAF4B, FEM1C, MOB1A, GBA1, TUBB2A, RAD18, C2orf66, RP11-156P1.2, RP11-30H9.1, ERF, EIF5, YBX1, CDK5R1, RP11-45M22.4, AC004980.7, LINGO3, THAP1,
UBXN7, POU5F1P4, LRRC8E, TICRR, OR2W6P, ZNF680P1, QSOX2, ZNF292, HRH1, HES4, LRRC66, HAUS2, RBBP5, PDE12, MTCO3P19, PDHA1P1, MARK2P17, KCTD7, TXLNG, LY96, AC073091.2, DDX20, PAGE2, BLZF1, AC006539.3

Transcription factor: ZNF35 (zinc finger protein 35)
